# adenosine monophosphate-activated protein kinase (AMPK) signaling pathway

Organism: Rattus norvegicus
Source: Rat Genome Database Pathway Ontology annotations
Evidence codes: IDA direct assay; IEP expression pattern; ISO sequence orthology; TAS traceable author statement

AMPK senses changes in cellular energy as an ATP/AMP ratio. AMP binding allosterically activates AMPK; subsequent phosphorylation events lead to repression of energy consuming pathways. One target of AMPK is the mTOR signaling pathway. AMPK activates the inhibitory Tsc2 while inhibiting the mTorc1 complex.

Genes annotated directly (23):
- Cab39 (calcium binding protein 39): IDA PMID:14511394; TAS PMID:15509864
- Calm1 (calmodulin 1): ISO PMID:16054095
- Calm2 (calmodulin 2): ISO PMID:16054095
- Calm3 (calmodulin 3): ISO PMID:16054095
- Camkk1 (calcium/calmodulin-dependent protein kinase kinase 1): IDA PMID:16054095
- Camkk2 (calcium/calmodulin-dependent protein kinase kinase 2): IDA PMID:16054095
- Cpt1a (carnitine palmitoyltransferase 1A): IEP PMID:30868489
- Ppm1e (protein phosphatase, Mg2+/Mn2+ dependent, 1E): ISO PMID:20801214
- Ppm1f (protein phosphatase, Mg2+/Mn2+ dependent, 1F): ISO PMID:20801214
- Ppp1ca (protein phosphatase 1 catalytic subunit alpha): ISO PMID:21782450
- Ppp1cb (protein phosphatase 1 catalytic subunit beta): ISO PMID:21782450
- Ppp1r3d (protein phosphatase 1, regulatory subunit 3D): ISO PMID:21782450
- Ppp2ca (protein phosphatase 2 catalytic subunit alpha): ISO PMID:21782450
- Prkaa1 (protein kinase AMP-activated catalytic subunit alpha 1): IDA PMID:14511394; ISO PMID:12829246; ISO PMID:15509864
- Prkaa2 (protein kinase AMP-activated catalytic subunit alpha 2): IDA PMID:14511394; ISO PMID:12829246; ISO PMID:15509864
- Prkab1 (protein kinase AMP-activated non-catalytic subunit beta 1): ISO PMID:12829246; ISO PMID:15509864
- Prkab2 (protein kinase AMP-activated non-catalytic subunit beta 2): ISO PMID:12829246; ISO PMID:15509864
- Prkag1 (protein kinase AMP-activated non-catalytic subunit gamma 1): IDA PMID:14511394; ISO PMID:12829246; ISO PMID:15509864
- Prkag2 (protein kinase AMP-activated non-catalytic subunit gamma 2): ISO PMID:12829246; ISO PMID:15509864
- Prkag3 (protein kinase AMP-activated non-catalytic subunit gamma 3): ISO PMID:12829246; ISO PMID:15509864
- Stk11 (serine/threonine kinase 11): IDA PMID:14511394; TAS PMID:15509864
- Strada (STE20 related adaptor alpha): IDA PMID:14511394; TAS PMID:15509864
- Tsc1 (TSC complex subunit 1): IEP PMID:31787541

Identifier: PW:0000542
Parent terms: is a signaling pathway involving second messengers; part of energy homeostasis pathway
